GO term: kringle domain binding
Species: Gallus gallus
Database: Gene Ontology annotations
Description: Binding to a kringle domain. Kringle domains are protein domains that fold into large loops stabilized by 3 disulfide linkages, and are important in protein-protein interactions with blood coagulation factors.
Identifier: GO:0036143
Parent terms: is a protein domain specific binding
Aspect: molecular function
Evidence codes: IEA electronic annotation

Genes annotated directly (1):
- CLEC3B (C-type lectin domain family 3 member B): enables, IEA
